BL2219 (HPS3)
Homo sapiens, Harmonizome dataset NURSA Protein Complexes

Set type: protein complex
Association: protein-protein complex associations by identification of protein in complex recovered using IP-MS
Measurement: protein complex by immuno-precipitation followed by mass spectrometry

Genes (111):
- SCYL2 (SCY1 like pseudokinase 2)
- PLIN3 (perilipin 3)
- ZW10 (zw10 kinetochore protein)
- CEP131 (centrosomal protein 131)
- DDX21 (DExD-box helicase 21)
- PUM1 (pumilio RNA binding family member 1)
- PFKP (phosphofructokinase, platelet)
- RACGAP1 (Rac GTPase activating protein 1)
- KIF11 (kinesin family member 11)
- ARHGEF17 (Rho guanine nucleotide exchange factor 17)
- PFKM (phosphofructokinase, muscle)
- EEF1A1 (eukaryotic translation elongation factor 1 alpha 1)
- HSPA2 (heat shock protein family A (Hsp70) member 2)
- TUBB (tubulin beta class I)
- GAR1 (GAR1 ribonucleoprotein)
- CCT2 (chaperonin containing TCP1 subunit 2)
- ECI2 (enoyl-CoA delta isomerase 2)
- ACTB (actin beta)
- H2AZ2 (H2A.Z variant histone 2)
- IQGAP1 (IQ motif containing GTPase activating protein 1)
- RFC4 (replication factor C subunit 4)
- CLCN1 (chloride voltage-gated channel 1)
- CNOT11 (CCR4-NOT transcription complex subunit 11)
- HEATR5B (HEAT repeat containing 5B)
- RPLP0 (ribosomal protein lateral stalk subunit P0)
- TUBA3E (tubulin alpha 3e)
- CLASP2 (cytoplasmic linker associated protein 2)
- HSPD1 (heat shock protein family D (Hsp60) member 1)
- TARDBP (TAR DNA binding protein)
- TUBB4B (tubulin beta 4B class IVb)
- DDX5 (DEAD-box helicase 5)
- WDR5 (WD repeat domain 5)
- SPAG5 (sperm associated antigen 5)
- NFIB (nuclear factor I B)
- C4B (complement C4B (Chido/Rodgers blood group))
- HSPA6 (heat shock protein family A (Hsp70) member 6)
- GPHN (gephyrin)
- PHGDH (phosphoglycerate dehydrogenase)
- TUBA1C (tubulin alpha 1c)
- CNOT1 (CCR4-NOT transcription complex subunit 1)
- CNOT10 (CCR4-NOT transcription complex subunit 10)
- DDX3Y (DEAD-box helicase 3 Y-linked)
- HSPA5 (heat shock protein family A (Hsp70) member 5)
- EDC4 (enhancer of mRNA decapping 4)
- RPS27A (ribosomal protein S27a)
- DDIT4 (DNA damage inducible transcript 4)
- EPRS1 (glutamyl-prolyl-tRNA synthetase 1)
- PSME3 (proteasome activator subunit 3)
- TUBB6 (tubulin beta 6 class V)
- ATN1 (atrophin 1)
- FHL3 (four and a half LIM domains 3)
- RPL11 (ribosomal protein L11)
- KIF14 (kinesin family member 14)
- TRIP13 (thyroid hormone receptor interactor 13)
- TBC1D2 (TBC1 domain family member 2)
- PATL1 (PAT1 homolog 1, processing body mRNA decay factor)
- CLASP1 (cytoplasmic linker associated protein 1)
- TUBA1B (tubulin alpha 1b)
- CCT4 (chaperonin containing TCP1 subunit 4)
- DIAPH3 (diaphanous related formin 3)
- EEF1A2 (eukaryotic translation elongation factor 1 alpha 2)
- DCD (dermcidin)
- ACTG1 (actin gamma 1)
- CNOT7 (CCR4-NOT transcription complex subunit 7)
- HSPA8 (heat shock protein family A (Hsp70) member 8)
- CLINT1 (clathrin interactor 1)
- HSP90AA1 (heat shock protein 90 alpha family class A member 1)
- TFG (trafficking from ER to golgi regulator)
- EIF4G1 (eukaryotic translation initiation factor 4 gamma 1)
- PCBP2 (poly(rC) binding protein 2)
- PUM2 (pumilio RNA binding family member 2)
- DDX3X (DEAD-box helicase 3 X-linked)
- CCT6A (chaperonin containing TCP1 subunit 6A)
- HSPA1B (heat shock protein family A (Hsp70) member 1B)
- HSPA1A (heat shock protein family A (Hsp70) member 1A)
- DNM2 (dynamin 2)
- MAGED2 (MAGE family member D2)
- CACNA1H (calcium voltage-gated channel subunit alpha1 H)
- TOP2A (DNA topoisomerase II alpha)
- MKI67 (marker of proliferation Ki-67)
- LARS1 (leucyl-tRNA synthetase 1)
- WAC (WW domain containing adaptor with coiled-coil)
- NFIA (nuclear factor I A)
- PRDX2 (peroxiredoxin 2)
- PCMTD1 (protein-L-isoaspartate (D-aspartate) O-methyltransferase domain containing 1)
- HSP90AB1 (heat shock protein 90 alpha family class B member 1)
- ACTG2 (actin gamma 2, smooth muscle)
- HNRNPU (heterogeneous nuclear ribonucleoprotein U)
- ACTC1 (actin alpha cardiac muscle 1)
- TRIM39 (tripartite motif containing 39)
- VIM (vimentin)
- DKC1 (dyskerin pseudouridine synthase 1)
- CSE1L (chromosome segregation 1 like)
- SLX4 (SLX4 structure-specific endonuclease subunit)
- ARHGEF2 (Rho/Rac guanine nucleotide exchange factor 2)
- HEATR5A (HEAT repeat containing 5A)
- CKAP5 (cytoskeleton associated protein 5)
- RRN3 (RNA polymerase I transcription factor RRN3)
- NOLC1 (nucleolar and coiled-body phosphoprotein 1)
- PCBP1 (poly(rC) binding protein 1)
- CCT3 (chaperonin containing TCP1 subunit 3)
- RUVBL2 (RuvB like AAA ATPase 2)
- PDXDC1 (pyridoxal dependent decarboxylase domain containing 1)
- CNOT9 (CCR4-NOT transcription complex subunit 9)
- NPM1 (nucleophosmin 1)
- RPLP2 (ribosomal protein lateral stalk subunit P2)
- TRIM21 (tripartite motif containing 21)
- TUBB2A (tubulin beta 2A class IIa)
- NFIC (nuclear factor I C)
- RRM2 (ribonucleotide reductase regulatory subunit M2)
- DIAPH1 (diaphanous related formin 1)
